Organism: Homo sapiens
Source: Harmonizome dataset GO Biological Process Annotations
Set type: biological process
Association: gene-biological process associations from curated gene annotations
Measurement: association by literature curation

Genes (41):
HES5 GATA3 JAG1 PAX2 TRIM15 POU6F2 OTX2 IFRD1 CDC42 CTNNB1 MCL1 MEF2C PROX1 CYP26B1 BMP4 ISL1 TBX2 SMARCA4 PAX6 DSCAML1 LBX1 NTF4 NTF3 NOTCH2 GATA6
WNT1 MESP1 KLF4 NKX2-2 EBF2 SOX17 MYOD1 GATA2 BARHL2 ASCL1 NKX6-3 HES1 DLL1 NOTCH4 HOXA2 ATOH1

Gene set: cell fate determination
A process involved in cell fate commitment. Once determination has taken place, a cell becomes committed to differentiate down a particular pathway regardless of its environment. (Gene Ontology, GO_0001709)
Link: http://amigo.geneontology.org/amigo/term/GO:0001709
